# acute myeloid leukemia cell

Organism: Homo sapiens
Source: Harmonizome dataset TISSUES Curated Tissue Protein Expression Evidence Scores
Set type: tissue
Association: protein-tissue associations by integrating evidence from manual literature curation
Measurement: association by literature curation

Adult acute myeloid leukemia (AML) is a disease in which cancer (malignant) cells are found in the blood and bone marrow. More common in adults, the proliferating cells are of the myeloid hematopoietic series and the cells appearing in the blood are primitive granulocytes or monocytes. (BRENDA Tissue and Enzyme Source Ontology, BTO_0001545)

Genes (35):
- ACOT13 (acyl-CoA thioesterase 13)
- BCAP31 (B cell receptor associated protein 31)
- CACYBP (calcyclin binding protein)
- CCDC85B (coiled-coil domain containing 85B)
- CD14 (CD14 molecule)
- CD33 (CD33 molecule)
- CHMP5 (charged multivesicular body protein 5)
- CKS1B (CDC28 protein kinase regulatory subunit 1B)
- DESI2 (desumoylating isopeptidase 2)
- DYRK1A (dual specificity tyrosine phosphorylation regulated kinase 1A)
- EGLN1 (egl-9 family hypoxia inducible factor 1)
- HMGN3 (high mobility group nucleosomal binding domain 3)
- HTATSF1 (HIV-1 Tat specific factor 1)
- IER2 (immediate early response 2)
- LGALS1 (galectin 1)
- LY6E (lymphocyte antigen 6 family member E)
- LYAR (Ly1 antibody reactive)
- MLST8 (MTOR associated protein MLST8)
- MLX (MAX dimerization protein MLX)
- MPC1 (mitochondrial pyruvate carrier 1)
- MRPL16 (mitochondrial ribosomal protein L16)
- MYC (MYC proto-oncogene, bHLH transcription factor)
- OS9 (OS9 endoplasmic reticulum lectin)
- P2RY11 (purinergic receptor P2Y11)
- PHACTR3 (phosphatase and actin regulator 3)
- POMP (proteasome maturation protein)
- PPAN-P2RY11 (PPAN-P2RY11 readthrough)
- PRG2 (proteoglycan 2, pro eosinophil major basic protein)
- PTPMT1 (protein tyrosine phosphatase mitochondrial 1)
- SCARB1 (scavenger receptor class B member 1)
- SSU72 (SSU72 homolog, RNA polymerase II CTD phosphatase)
- TMCO1 (transmembrane and coiled-coil domains 1)
- TRPM2 (transient receptor potential cation channel subfamily M member 2)
- VASP (vasodilator stimulated phosphoprotein)
- ZNF706 (zinc finger protein 706)
